Phenotype: Decreased mitochondrial number
Species: Homo sapiens
Database: Human Phenotype Ontology gene annotations
Identifier: HP:0040013
Parent terms: is a Abnormal mitochondrial number

Genes with this phenotype in their diseases (2):
- DNA2 (DNA replication helicase/nuclease 2): DNA2-related mitochondrial DNA deletion syndrome (ORPHA:352470, frequent)
- MGME1 (mitochondrial genome maintenance exonuclease 1): Progressive external ophthalmoplegia-myopathy-emaciation syndrome (ORPHA:352447, frequent)
